Gene set: TG(16:1(9Z)/18:2(9Z,12Z)/24:1(15Z))
Species: Homo sapiens
Database: Harmonizome dataset HMDB Metabolites of Enzymes
Link: http://www.hmdb.ca/metabolites/HMDB48749
Set type: metabolite
Association: protein-metabolite associations by manual literature curation
Measurement: association by literature curation

Genes (34):
APOA1, APOA4, APOA5, APOB, APOC3, APOE, CD36, CEL, CES1, CETP, CPT1A, CPT1B, CPT2, DGAT1, DGAT2, LIPA, LIPC, LIPE, LIPF, LIPG, LPL, MGLL, MOGAT1, MOGAT2, MOGAT3,
MTTP, P4HB, PLB1, PNLIP, PNLIPRP1, PNLIPRP2, PNPLA3, PNPLA4, SLC27A1
